# transcription factor TFIIH holo complex binding

Organism: Saccharomyces cerevisiae S288C
Source: Gene Ontology annotations
Aspect: molecular function
Evidence codes: IDA direct assay

Binding to a transcription factor TFIIH holo complex.

Genes annotated directly (1):
- DEF1 (DNA damage-responsive RNA polymerase-degradation factor DEF1): enables, IDA (part of positive regulation of transcription initiation by RNA polymerase II) PMID:29180430

Identifier: GO:0062058
Parent terms: is a protein-containing complex binding
